Gene list: Lujan Fryns syndrome
Species: Homo sapiens
Database: Enrichr library Rare Diseases AutoRIF Gene Lists
Set type: genes associated with a disease
Resource: https://amp.pharm.mssm.edu/geneshot/

Genes (19):
ARX ATR ATRX CHST14 DMD FBN1 FBN2 GLI3 KAT6B LAS1L MECP2 MED12 MED13L NKAP RPS6KA3 TGFBR1 TGFBR2 UPF3B ZDHHC9
